PMC5390115-mmc7.xlsx-DE Lists-H1-ECs Experiment 2 H1-EC2 TCF15
Homo sapiens, Enrichr library Rummagene transcription factors

Study: PMC5390115
Set type: gene sets mined from supplementary tables of open-access papers
Resource: https://rummagene.com/

Genes (834):
PLEKHB2, NEK9, NOS3, FOXO4, DENND4C, NOL4L, USP24, FLT1, TIPARP, THSD7A, EMCN, ADCY4, ARAP1, COCH, SP6, ATCAY, EIF2AK2, BCL6B, TNIK, SEC16B, FAM120B, GGTLC1, TMEM35A, RAB31, GGTLC3,
JUND, CRABP2, WT1, WASF1, ZNF251, CHST15, ANKRD11, GGT5, UNC5B, MGAT4A, ATAD2B, INPP4A, SCUBE1, KCNK5, MACC1, ABCC3, CASS4, TERF2, ACE, RAB27B, NUP210, KATNB1, TCP11L2, HSPA12A, GGT1,
ROR1, COL6A1, AQP3, SERINC5, SP110, HECTD4, GRAMD1B, LRIG1, HEYL, STX11, VEGFC, DHRS1, NGFR, DOCK11, DDX3Y, LRRN4, UBR5, AKAP6, PHF20, DUSP8, B3GNT2, STXBP5L, CLSTN3, AKAP13, CSK,
TIPE3, HYAL3, PPP6R1, HTRA3, SCG2, JARID2, TGFBR3, KAT2B, ULK1, MOG, F2RL2, DDIT4L, ARHGAP42, AGO4, SUFU, PMF1, PLAU, ISG20, SLC12A7, IFITM2, CALML4, DENND11, PHF2, HERC2, ZFPM1,
CDC42EP3, FBXW7, MADD, VPS39, GRB10, CRTC1, RAB3IL1, UBA7, KIF17, IFI44, HSD17B14, PLEKHA8, BCL2L11, CACFD1, SOX4, ITGA10, NPHP4, RABL3, TTC29, CAMK1, NPAS2, TAB1, CPT1A, DLG4, GJA4,
BCL2L2, AMPD3, DMTN, SH3KBP1, BMPR1A, SHC3, SCN3B, PTPRA, CREBZF, LOXL3, IFFO2, RNF5, YPEL1, MED28, SLC17A5, ADAMTS4, XRN1, RBM38, MAP2K5, MEIS3P1, IFI44L, UBE2L6, LAT, CD47, TBC1D8,
SLC18A2, GPKOW, APBB3, RBM6, DPP7, PRKG1, TNKS2, COL13A1, DDX60, PALM2AKAP2, ADAR, GAPT, BEX4, ACY1, SLC66A1, TTC39A, CTR9, DOK1, COLEC11, LSAMP, PEX5, ANO5, CSNK1D, BOD1L1, ATP10A,
MEIS3P2, DNM2, CHPF2, IFIT1, BBC3, SEMA7A, STK40, CDKL1, PTGR3, E2F6, INTS8, MLST8, LY6E, ANK1, INTS4, SCAMP1, STYXL1, NEDD9, MFSD6, HIPK2, PIK3C2B, GGA1, CALCOCO1, PDGFC, LNX1,
MARF1, SMARCA2, EDEM3, MGAT4B, VHL, STXBP2, CDC42SE1, MAFB, SAT1, PDE1B, TDRP, RUNX3, INPPL1, KDM6B, PABPC1, FNIP1, CD300C, PDGFRB, ZSWIM4, SLC6A6, CDON, MYO1D, RGS10, APOLD1, TRABD,
BACE2, NEK8, SHC2, TP53I11, KDM5B, IGF2, CNTROB, NBEA, RCBTB1, PLA2G12A, MYO1F, ISG15, AHR, CCDC69, ZFTA, STAT1, DYRK2, ADCYAP1R1, UNK, PARP8, RBM33, PTPRN, EPB41L1, LY6G6D, AMPD2,
PPARG, CRTC2, FTH1, PRR14, TBXAS1, ARG2, CRIPT, MEIS3, DDX41, PTPN12, COG3, CCL3L3, VGLL4, SCARF1, SEMA6A, TAB3, FCGRT, HECTD3, C1QTNF6, GGT3P, MINDY2, ARHGAP22, MLC1, ACO2, OAS2,
ARRDC4, CARF, APOBEC3G, IRAK2, SULF1, SLC27A1, ANPEP, CAPN10, NLRC3, SLC1A4, BICRA, AHRR, ZC3H6, CD276, DTX3L, ATP8A1, SLC38A10, TTL, SLFN5, PCIF1, ZBTB44, FHOD3, WDR17, ARRDC3, MED12,
RNF31, DGCR6L, DLX3, LCP1, COL5A3, ARL5B, DAZAP2, ZBTB16, ZNRF2, PLIN2, SH3BP2, NUMA1, AP1B1, DUSP16, KIAA0232, CYP1A1, MT2A, TMEM192, F2RL3, CDK11A, HPS1, HIVEP2, TAOK3, ATP7B, NECTIN1,
ARID2, AXIN2, NINL, KHNYN, CERCAM, CCNY, IGBP1C, KLF9, MTRFR, DGAT1, NR3C1, NCOA2, DDIT4, ARMCX3, RNF141, SARS2, PIP5K1C, KLHDC8B, LARGE1, DOCK2, TSC22D1, PCDHGB1, PNISR, AIFM1, STAT5A,
ZMYM2, GGTLC2, LPAR6, JAML, CNOT3, XKR4, ATP13A1, MRC2, DENND6B, TEP1, ABHD4, FGF23, KIFC2, PABPC3, WNT11, TNKS, DENND2A, EIF2A, ICAM1, ZNF880, SMTN, RALGAPA2, TLK1, GATD3, CORO1C,
PSMB10, TMEM101, PMEL, CD82, TPR, MARCHF6, HDAC11, KCNAB2, LTBR, TTBK2, LACC1, TIMP3, TSPAN31, RASA4, GGT2P, EMILIN1, RPUSD2, CYTH4, MAML1, STK11, PPARGC1B, ZFP91, FKBP4, TUT7, IL24,
COL22A1, GLRB, LAP3, FAR2, VPS41, RAB17, CEMIP2, KCTD20, CDC40, ARRDC2, ITGA2, TRDN, IL1R1, SELP, ITGA11, FAM156B, PRSS35, INPP5D, SPRED1, ALX1, DRAM1, BAALC, PHETA1, MIGA2, STOM,
YPEL3, KMT2E, SUSD6, STRN, TJP1, DGKA, PABIR3, BTG2, COA5, TUBA4A, TBX3, ARNT, CCL3L1, FLI1, STAB1, SLC4A4, RAB24, TC2N, AKAP9, PTPRJ, RAB38, LRP5, ERI2, ANKRD50, TENT2,
IGFBP5, ASAH1, SRSF8, NEMF, EGF, AKAP8L, F8, LIMK2, MYLIP, RASA4B, LAMA5, CNPPD1, GTF3C3, MKNK2, STC1, CD68, RAPGEF5, MAFG, CDH20, APOBEC3B, KDM5C, TMEM63B, PMF1-BGLAP, CREG2, ANKRD17,
SYT6, ARSA, GMPR, WDR13, UNC13A, NOTCH3, KCTD13, TMOD2, BPNT2, GDPD1, RRAGB, ACKR3, JMY, ICAM4, TBL1X, BAIAP3, NIPAL3, UBE2O, RIGI, UBAP2L, ERBIN, HDAC5, ATOSA, SORBS1, CD44,
SLC7A8, RASAL3, FHDC1, TSPAN6, MYH14, CD69, MAN2A2, SECISBP2, GOLGA7B, FURIN, ABCB1, CTSD, PLPP3, TESMIN, BRD3, USP33, SGSM3, NFKB2, SLC44A1, TNFRSF1B, APOBEC3D, TMEM132A, HIPK1, SH3PXD2A, SIRPA,
EDC3, CCL3, ABCA7, EPSTI1, NRROS, HELZ2, PRKCB, UAP1L1, VAV1, LAMB3, PTGFRN, LRP12, GAA, HSD17B4, RAP1GAP2, USF3, PRELID2, PLCXD1, CCDC88C, EFNB2, RGS14, APOBEC3H, CTNS, TAP1, OSBPL8,
HTT, HIF3A, COL23A1, CEMIP, GIPC3, MFSD12, SERPINI1, NID1, MX2, IVNS1ABP, DOK4, CLCN4, RAB22A, CHMP2B, STRN3, ADAMTS1, SLC7A2, SNX30, SLC2A1, NRCAM, WRNIP1, GIGYF1, ENO2, CCL18, DEPP1,
IL33, MTSS1, CHD4, IL4R, TPP1, SORCS1, METTL25B, PARP9, ACADVL, SLC12A6, FBXO10, PWWP2A, EIF2B5, GLUL, MICAL1, ASH1L, FZD3, RYR3, ARHGAP27, NUDT4, APOBR, ERMP1, ADAMTS5, IFIT2, CLDN1,
MEF2C, MT1X, COL4A5, MATK, RPP38, KLHL3, PPAN-P2RY11, ADORA2A, ROBO1, ADA, TBC1D14, MAN1A1, TBC1D10C, LDB2, SON, INSR, UNC93B1, IFITM1, PLXNA1, MMP14, GLP1R, UBN1, HMG20A, FAM156A, LARP4,
CHD2, CSPG4, NBR1, SLCO3A1, TNFAIP3, MMP9, HSPH1, SCAMP5, PRRC2C, RBM47, REEP6, MINAR1, SYTL4, SLC2A3, TXK, SEZ6L2, TTLL1, ENDOD1, TMEM26, BRWD3, RNF166, NAV1, FOXN3, MAML3, IFIT1B,
RRAGD, PBX2, CD79B, ICA1, GDF15, CLHC1, LRP4, ZC3H12C, PIKFYVE, GSR, VPS13C, OAS1, SSTR1, RASGRP2, TSPAN14, ZMIZ1, FTL, PYGO2, SYNGAP1, SLC46A3, NNT, PLEKHA8P1, SCN4B, DEPTOR, EIF4A2,
MEIS2, TRPV4, GPBP1, MICALL2, SCN9A, PPAN, PPCDC, GRAMD4, CYP1B1, IFIH1, GTPBP1, PRKCD, NOL8, SLC30A5, PARP14, LRP1, IFI35, SLC26A11, ZFYVE27, PCDH12, BMF, UHMK1, PPM1H, ARGLU1, TGFBR1,
NDUFB4, WBP1L, ANKFY1, SLMAP, LACTB2, SCAMP2, ORC4, SLC22A23, MN1, ABCD1, CCND3, NPEPPS, APOBEC3F, G0S2, EGR1, DTX1, TSHZ1, ABCG1, IL1RAP, STK4, MROH1, RIMS3, BICRAL, NTRK1, RNMT,
PARD3B, VANGL2, MFAP3L, IGBP1, STAG2, PIK3R5, FN1, MYLK, KIAA1217, LRRC58, MX1, MIDEAS, ZC3H11B, KIT, SLC2A14, PLCB4, RICTOR, GRPEL2, EEIG1, NPPC, KLHL24, PRICKLE4, EDNRB, SLC48A1, EP300,
PEAK1, PLXNB2, TDRD9, JMJD7, PGAP1, ZDHHC5, PDZD2, DSP, KALRN, PAIP2, C3AR1, NFX1, CDC42BPG, EIF4B, OAZ2, LZTS2, SPG7, ZC3H11A, IL4I1, SLC45A4, SYNGR3, KIF21B, PLCG2, LTBP1, SMAP2,
LMBRD1, RIPK4, ESYT2, SRSF5, CREM, MOB1B, OAS3, ATP6V0A1, PPARA, GPC1, TBL1Y, RABGAP1, MED13, TIE1, DGCR6, SLC9A9, GARRE1, WNK1, PLAGL1, SLC22A15, FIG4, LAPTM5, VPS52, GPR183, SEMA3F,
IFITM3, NBEAL2, USP4, LGR4, CDK11B, LOXL1, PPM1K, RALGAPA1, TRIM25, ANGEL1, RGL2, ABCA1, COL24A1, SLC43A3, PSEN2, SWI5, PDE8B, PDE3A, MIA3, IPCEF1, CLCN7, ARHGAP21, SAFB2, CIZ1, LIMS1,
RSL24D1, ZFAND5, SSH1, SPNS1, ZFP36L2, ATP11B, SATB1, TCEAL7, GMFG
